microRNA: hsa-miR-30c
Species: Homo sapiens
Database: miRecords validated targets

Validated targets (1):
- UBE2I (ubiquitin conjugating enzyme E2 I): PMID 19223510
